Transcription factor: ZBTB47 (zinc finger and BTB domain containing 47)
Species: Homo sapiens
Database: ChEA3 tissue library, ovary
Content: genes co-expressed with the factor in samples of this tissue

Co-expressed genes (300):
MTND3P2, AGAP13P, RP11-345J4.3, TNR, YBX1P4, RP11-347C12.3, RPH3A, TRIM60, RP4-791K14.2, RP11-164C12.1, LPAR5, CD300E, PPP6R1, PDE10A, BEND3P2, RREB1, CDH26, ARL2BPP3, TCF21, SEC11A, TPRN, FLI1, LTO1, AC125238.3, RP11-30M20.1,
ARHGAP36, ADCY10P1, AC136289.1, PLA2G7, ZGPAT, GABRA3, RP11-109P14.2, KSR2, OR11Q1P, RCC2P5, MGC2752, SBK1, NARS1P2, RP11-440I14.4, EIF4BP8, TRIM56, RP11-356O24.1, IGSF21, SMG1P7, CAPN15, BNIP3P20, ABCD1P4, IGSF9, TMEM74B, PSAT1P4,
PABPC1P13, RP11-349A22.2, RP11-529H20.3, KCNK16, PPFIBP2, DNM1P30, FCHO1, RABEPKP1, PSMC1P6, RP1-20N18.4, MTCO1P54, UBE2QL1, IPPKP1, AC000077.2, RBPMS2P1, RP11-497J7.2, AC017104.4, OR8A2P, OR4K3, AC079781.8, AC004899.3, GS1-388B5.4, MTCYBP11, RP11-475I24.7, RP11-96L14.8,
OR6N1, ABC7-481722F1.1, NEU2, FKBP4P7, RPS4XP4, PRSS40A, SPMIP9, TUBBP6, PES1P1, STYXL2, LARP1BP2, LMAN1L, RP11-528A10.1, RP11-167N4.5, OR5L1, RP11-74E24.2, KRT19P3, RP4-614C10.5, RP11-545A16.3, OPN1MW, RP11-1166P10.6, ASS1P4, ARL2BPP1, GS1-590J6.2, PPP1R26P4,
RP11-638L3.4, MYH7B, RP11-640N20.6, ZBTB4, ANKRD54P1, DUX4L34, MC2R, CHRNA3, SLC25A1P3, AP5Z1, PKNOX2, PPARGC1B, RAB5B, OR4A21P, SLC5A5, IL40, TCIRG1, CDCP2, ACP7, KLK2, RP11-420H19.1, TLR7, TSPY5P, MECOM, POLR2J4,
LRIT2, RP11-298C3.2, C5AR2, RP11-12M9.3, RP11-261C10.7, RP13-88F20.1, FTLP10, MICOS10-NBL1, CACNG2, AC020983.5, PPP1R21, ERICH4, EXOGP1, RP11-434I12.5, RPL7P22, H2BC16P, GRIN1, SLC2A8, OR10R3P, CEACAMP11, RYR1, LST1, EIF4A2P5, RP5-988G15.1, FAM24A,
BRINP1, FCER2, ZBED8, SLC49A3, RP11-140K17.2, FAM78B, FAM186B, MAPK14, DOCK8-AS1, P2RX6, RP11-820K3.2, RP11-552J9.14, CTD-2550O8.7, EGLN2, TPT1P12, TSGA10IP, RP11-402P6.9, DLGAP4, CH17-60O17.7, MTND4LP10, IGKV1D-12, MRPL9P1, GRK3, CTRB2, RP11-292B8.2,
ADH5P3, PLN, MAPK8IP2, CNPY4, RP11-419M24.5, OR1F12P, FAM234A, ABCA17P, RP11-565H13.3, RPL26P19, HSDL1, NACA2, RPL19P20, MYBPC3, OSCAR, AC254944.1, FAM157A, UNGP3, IL11RA, MAMSTR, NLK, PLCE1, GDF6, FNIP2, RP11-1109M24.15,
RP5-964H19.2, OR51F5P, HSFX2, ZKSCAN7, AC068491.3, TBXAS1, PRMT1P1, RC3H2, MDFI, BRWD1P3, AC090283.3, ZNF567, TRIM26, USP19, FAM222A, MARK2P6, CCNB3P1, RPGR, OR7E8P, CLRN2, FERMT3, XXBAC-B562F10.12, FADS6, TEDDM1, RP11-549A6.1,
RP11-355I22.8, RP11-560A7.1, MED28P8, TRGV9, AC006509.4, WFIKKN1, RP11-97N10.1, RP11-510M2.4, CH17-125A10.1, OR51H2P, NACC1, ACER1, CCL15, SIM1, RP11-747H12.1, NOTO, RP1-4G17.5, CTD-2258A20.3, KRTAP10-13P, HAND2, FAM27E3, PKD2, RP11-16L9.1, PROKR1, FSCN1P1,
RP11-56P9.8, MTND1P11, AC018442.1, CICP11, RP5-901A4.5, DAW1, WDR59, ZNF788P, PTCRA, AMELX, CDH22, RP6-218J18.2, DNAAF6, NANOGP7, NMNAT3, CA8, CD300LG, RP11-397E7.4, RP11-677O4.4, ASS1P1, CH507-254M2.4, RP11-402L1.12, OR8B3, LGALS7, RBM8B,
AMZ2P1, FBXO41, RNFT2, SUMO2P17, IFNL4, RP11-296P7.4, TMBIM7P, RP11-10D7.5, SLC25A5P5, CTD-2554C21.1, ZNF724, CRYAA, KRT8P23, HSPB9, FEZ1, Z95704.3, SLC25A44, PCGF6, CTD-2027I19.2, NMUR1, IQCN, PRAMENP, CFAP97D1, FAM90A10, MAGI3
